# THAP5 (THAP domain containing 5)

Organism: Homo sapiens
Source: ChEA3 tissue library, muscle
Content: genes co-expressed with the factor in samples of this tissue

Co-expressed genes (300):
ARL14EP, DCUN1D1, NEK1, CCDC66, METTL2A, CDKL3, MYNN, FAM204A, ESCO1, YIPF6, RBM41, ZNF461, SRFBP1, KLHL28, CWF19L2, DNAJC24, CCDC186, KBTBD3, PGGT1B, UBE2W, LIPT1, TRIP11, ESF1, RSBN1L, TADA2A,
ZC3H8, CRYZL1, INIP, GTPBP10, THAP6, NEMF, TSNAX, CCDC126, USP8, CEP57L1, LYRM2, SMIM8, KIN, ZFAND1, ZNF639, ANKRD26, NUP42, EFCAB10, AASDH, IFT22, ZNG1A, RSRC1, UTP23, PUS10, LYPLAL1,
GTPBP8, ZNF669, RPF2, LIN52, MITD1, TMEM68, ODR4, GTF2H2, AK9, MRPS23, SDCCAG8, FAM227B, ERCC4, PHAX, CYP20A1, RRP15, ERGIC2, CWC22, CDC40, XPA, ZFP30, ZNF569, TM2D3, UBE3D, THUMPD2,
CGRRF1, CCDC91, ELP4, ZNHIT3, MTERF1, GPATCH1, MTFMT, CRBN, CAPN7, ANAPC10, KCTD6, KRABD5, USP37, FBXL4, KRR1, LARP1B, ZNG1E, MRPL22, MRPL42, NPAT, ZNF583, DPH6, SREK1IP1, LSM8, GIN1,
MRPL48, CRIPT, ZNF570, DYNC2LI1, ZNF350, IMMP1L, PIGP, FAM133B, TAMM41, BMPR1B, MIGA1, LAMTOR3, RP11-632K20.7, METTL2B, RAB33B, ZNF14, TUBD1, FGFR1OP2, CCDC59, PEX13, CPSF2, ZNF271P, MTPAP, TVP23C, RUFY2,
CEP76, POLK, RAD51C, ZNF277, KRIT1, CCL28, FRA10AC1, CCNH, ZNF121, TRAPPC13, CMC2, SMC5, ZNF484, PIBF1, TGS1, RWDD1, ZRANB3, DRC9, DNAJC28, RNF170, MRPS18C, LRRC69, TMEM116, TRNT1, RPAIN,
RP11-705C15.2, NSMCE2, TBC1D31, BBIP1, CCDC171, RNF13, MED21, UFL1, GTF2H5, PPIG, ZNF766, SNRPD1, CEP295, MED7, CCDC7, ZFAND4, CFAP68, PSTK, CEP44, ORC2, GEMIN2, AFG1L, TRMT11, FANCM, LINS1,
RFC1, HDIP1, GOSR1, ZNF613, CFAP418, TMEM161B, ZNF181, C17orf75, ZNF527, MRPS17, THUMPD3, TYW5, SWT1, ZNF626, RNF180, NSRP1, IFT38, TBC1D15, COMMD10, PPIL3, OSGEPL1, TM2D1, RP5-859M6.1, APOOL, ZNF799,
EFCAB11, RRN3P1, LZIC, ZMYM6, SLC13A5, ZNF790, CEP162, MCPH1, ZNF829, LRIF1, C9orf85, PPIL4, GALK2, ASF1A, COG5, LRTOMT, CLCC1, ARID4A, STYX, C4orf33, EIF2A, RB1CC1, LSM5, STXBP3, ZNF770,
ANGEL2, MAP3K13, NUDCD2, THAP1, YAF2, SPAG16, METTL6, CLEC2B, DUSP11, KIAA1143, WDR5B, PPWD1, NUDT6, LLPH, HAUS3, FAM151B, ZCCHC4, TSLIG1, LRRC34, HELQ, CNOT2, PUS3, ZNG1C, PLEKHA3, ETFBKMT,
TRMT13, TFB1M, HEMK2, CARF, CEBPZ, CLHC1, KBTBD7, CDC26, SPATA7, IFT88, SNX13, PAPOLG, CRNKL1, DNAI4, MRPL50, TRMT10C, CCDC174, CTD-2026D20.3, NDUFAF7, ZNF585A, ZNF546, FBXL20, GPATCH11, ACOT13, USP16,
LSM6, FERRY3, DHX29, PTPN2, CEP63, LIN7C, MIER1, NKAPD1, UTP15, CNIH4, SCLT1, ZNF284, ZNF487, MNAT1, RP11-2J18.1, NSL1, SUMO4, ZNF615, ZNF836, FRG1HP, PSMD12, DUSP19, LARP4, RLIG1, MTCP1
